Beta-adrenergic receptor kinase 1 (ADRBK1)
Therapeutic Target Database, patented-recorded target

Gene: GRK2
Synonyms: GRK2; G-protein coupled receptor kinase 2; BetaARK1; Beta-ARK-1; Beta ARK1
Class: Kinase
EC number: EC 2.7.11.15
Function: Specifically phosphorylates the agonist-occupied form of the beta-adrenergic and closely related receptors, probably inducing a desensitization of them. Key regulator of LPAR1 signaling. Competes with RALA for binding to LPAR1 thus affecting the signaling properties of the receptor. Desensitizes LPAR1 and LPAR2 in a phosphorylation-independent manner.

Drugs by highest clinical status
Patented: US9493490, E (inhibitor); US9493490, D (inhibitor); US9493490, C (inhibitor); BDBM50173306 (inhibitor); US9493490, L (inhibitor)
Investigative: BetaARKct (inhibitor); PMID21596927C101 (inhibitor); PMID24210504C1o (inhibitor)
